Organism: Xenopus laevis
Source: Alliance of Genome Resources disease annotations
Evidence codes: IEA electronic annotation

Associated genes (1):
- ermard.S (ER membrane-associated RNA degradation S homeolog): implicated via orthology, IEA based on ERMARD (Hsa)

Disease: periventricular nodular heterotopia 6
A periventricular nodular heterotopia that has material basis in heterozygous mutation in the ERMARD gene on chromosome 6q27.
Identifier: DOID:0061269
Synonyms: PVNH6
Parent terms: is a periventricular nodular heterotopia; is a autosomal dominant disease
